# regulation of cell division (GO:0051302)

Organism: Rattus norvegicus
Source: miEAA, GO Annotations indirect mature

microRNAs (1):
rno-miR-133a-3p
